# combined cellular and humoral immune defects with granulomas

Organism: Xenopus tropicalis
Source: Alliance of Genome Resources disease annotations
Evidence codes: IEA electronic annotation

A combined immunodeficiency characterized by combined cellular and humoral deficiencies and multiple granulomas that has material basis in homozyous or compound heterozygous mutation in the RAG1 gene or the RAG2 gene on chromosome 11p12.

Associated genes (2):
- rag2 (recombination activating gene 2): implicated via orthology, IEA based on RAG2 (Hsa)
- rag1 (recombination activating gene 1): implicated via orthology, IEA based on RAG1 (Hsa)

Identifier: DOID:0112253
Synonyms: CCHIDG; CID due to RAG 1/2 deficiency; combined immunodeficiency due to RAG 1/2 deficiency; combined immunodeficiency with granulomatosis; COMBINED IMMUNODEFICIENCY WITH SKIN GRANULOMAS
Parent terms: is a autosomal recessive disease; is a combined immunodeficiency; is a chronic granulomatous disease
